Phenotype: retinal neural layer
Species: Danio rerio
Database: ZFIN single-gene phenotypes, by affected structure or process
Description: Portion of retina composed of  all the neural tissues in the retina.
Identifier: ZFA:0000046
Synonyms: neural retina; neuroretina
Parent terms: is a anatomical entity; is a portion of tissue; part of retina
Child terms with annotated genes: retinal ganglion cell layer (159); retinal inner nuclear layer (166); retinal photoreceptor layer (229); inner limiting membrane (16); retinal inner plexiform layer (66); retinal outer plexiform layer (64); outer limiting membrane (17); retinal outer nuclear layer (197)
Aspect: zebrafish anatomy
Further genes annotated only to more specific terms: 391

Genes whose perturbation gives this phenotype (60):
- alcama (activated leukocyte cell adhesion molecule a): (nucleus apoptotic) WT + MO1-alcama + MO1-tp53 ZDB-PUB-090106-20
- ankrd33ab (ankyrin repeat domain 33Ab): (poorly differentiated) AB + MO1-ankrd33ab ZDB-PUB-200115-9
- aoi: (apoptotic) aoi<tr222d/tr222d> ZDB-PUB-970210-19
- armc9 (armadillo repeat containing 9): (decreased thickness) WT + CRISPR3-armc9 + CRISPR4-armc9 ZDB-PUB-170621-14; (decreased thickness) WT + CRISPR1-armc9 + CRISPR2-armc9 ZDB-PUB-170621-14
- atoh7 (atonal bHLH transcription factor 7): (absent) atoh7<th241/th241> ZDB-PUB-241121-9
- atoh8 (atonal bHLH transcription factor 8): (morphology) AB + MO1-atoh8 + MO5-tp53 ZDB-PUB-100614-28
- atxn7 (ataxin 7): (protruding into brain) AB + MO1-atxn7 ZDB-PUB-181118-11
- bbs5 (Bardet-Biedl syndrome 5): (malformed) WT + MO2-bbs5 ZDB-PUB-140513-494
- cactin (cactin): (stratification) WT + MO1-cactin ZDB-PUB-100330-40
- cdh2 (cadherin 2, type 1, N-cadherin (neuronal)): (disorganized) cdh2<m117/m117> (AB) ZDB-PUB-970210-22
- cdhr1a (cadherin related family member 1a): (lacks parts or has fewer parts of type inner limiting membrane) mi2001Tg + CRISPR1-cdhr1a + CRISPR2-cdhr1a ZDB-PUB-190330-8
- cfdp1 (chromatin remodeling protein CFDP1): (decreased distribution) cfdp1<nub36/nub36> ZDB-PUB-210515-13; (increased distribution) cfdp1<nub36/nub36> ZDB-PUB-210515-13; (neural retina development decreased process quality) cfdp1<nub36/nub36> ZDB-PUB-210515-13; 1 more
- chm (CHM Rab escort protein): (lacks parts or has fewer parts of type retinal outer plexiform layer) chm<ru848/ru848> ZDB-PUB-090106-39
- cldn3c (claudin 3c): (decreased thickness) WT + MO3-cldn3c ZDB-PUB-200901-9; (decreased thickness) WT + MO2-cldn3c ZDB-PUB-200901-9
- crb2a (crumbs cell polarity complex component 2a): (disorganized) crb2a<m298/m298> (AB) ZDB-PUB-970210-22; (disorganized) crb2a<m320/m320> (AB) ZDB-PUB-970210-22; (disorganized) crb2a<m98/m98> (AB) ZDB-PUB-970210-22; 1 more
- dio3b (iodothyronine deiodinase 3b): (disorganized) WIK + MO1-dio3b ZDB-PUB-160124-2
- dpysl2b (dihydropyrimidinase like 2b): (axon decreased branchiness) WT + MO3-dpysl2b ZDB-PUB-180724-3; (axon truncated) WT + MO3-dpysl2b ZDB-PUB-180724-3
- dpysl3 (dihydropyrimidinase like 3): (axon guidance disrupted) WT + MO1-dpysl3 ZDB-PUB-180724-3; (axon mislocalised) WT + MO1-dpysl3 ZDB-PUB-180724-3
- egr1 (early growth response 1): (decreased size) AB + MO6-egr1 ZDB-PUB-130222-28
- fkrp (fukutin related protein): (disorganized) AB + MO1-fkrp ZDB-PUB-080515-15
- gdf6a (growth differentiation factor 6a): (absent) gdf6a<s327/s327> ZDB-PUB-140513-248
- gnl2 (G protein nucleolar 2): (poorly differentiated) gnl2<bw41c/bw41c> ZDB-PUB-110524-17; (central region proliferative) gnl2<bw41c/bw41c> ZDB-PUB-110524-17
- gnl3 (G protein nucleolar 3): (central region proliferative) gnl3<hu3259/hu3259> ZDB-PUB-110524-17; (poorly differentiated) gnl3<hu3259/hu3259> ZDB-PUB-110524-17
- hdac1 (histone deacetylase 1): (disorganized) y1Tg + MO1-hdac1 ZDB-PUB-040920-6; (disorganized) hdac1<hi1618Tg/hi1618Tg> ZDB-PUB-040920-6
- hmx1 (H6 family homeobox 1): (absent) WT + MO1-hmx1 ZDB-PUB-121019-32
- irx1a (iroquois homeobox 1a): (morphology) WT + MO1-irx1a ZDB-PUB-041022-7
- kif3b (kinesin family member 3B): (morphology) AB/TU + MO1-kif3b ZDB-PUB-090424-25
- lamb2 (laminin subunit beta 2): (lacks parts or has fewer parts of type inner limiting membrane) mi2001Tg + CRISPR1-lamb2 + CRISPR2-lamb2 ZDB-PUB-190330-8
- llgl1 (LLGL scribble cell polarity complex component 1): (apical region increased area) WT + MO1-llgl1 + MO4-tp53 ZDB-PUB-120702-2; (structure) WT + MO1-llgl1 + MO4-tp53 ZDB-PUB-120702-2; (cell aggregated) WT + MO1-llgl1 + MO4-tp53 ZDB-PUB-120702-2
- lrp2a (low density lipoprotein receptor-related protein 2a): (cell decreased mass density) lrp2a<mw1/mw1> ZDB-PUB-110317-36; (decreased thickness) lrp2a<mw1/mw1> ZDB-PUB-110317-36
- marcksa (myristoylated alanine-rich protein kinase C substrate a): (absent) WT + MO1-marcksa ZDB-PUB-110803-56
- mfrp (membrane frizzled-related protein): (folded) mfrp<mw78/mw78> ZDB-PUB-161222-1
- mib1 (MIB E3 ubiquitin protein ligase 1): (undifferentiated) mib1<hi904Tg/hi904Tg> (AB) ZDB-PUB-110629-14; (morphology) mib1<hi904Tg> ZDB-PUB-101115-11
- mmp28 (matrix metallopeptidase 28): (lacks parts or has fewer parts of type inner limiting membrane) mi2001Tg + CRISPR1-mmp28 + CRISPR2-mmp28 ZDB-PUB-190330-8
- mpc1 (mitochondrial pyruvate carrier 1): (malformed) TU + MO1-mpc1 ZDB-PUB-170412-6
- mych (myelocytomatosis oncogene homolog): (morphology) AB + MO1-mych ZDB-PUB-080501-11
- nek2 (NIMA-related kinase 2): (has fewer parts of type retinal rod cell) WT + MO1-nek2 ZDB-PUB-130927-22
- nrp1a (neuropilin 1a): (axon guidance disrupted) WT + MO2-nrp1a ZDB-PUB-180724-3; (axon mislocalised) WT + MO2-nrp1a ZDB-PUB-180724-3
- otx2b (orthodenticle homeobox 2b): (disorganized) otx2b<hu3625/hu3625> (AB) ZDB-PUB-200422-89
- pals1a (protein associated with LIN7 1, MAGUK p55 family member a): (apical junction complex mislocalised) pals1a<s305/s305> ZDB-PUB-080722-12; (positional polarity) pals1a<s305/s305> ZDB-PUB-080722-12; (disorganized) pals1a<m227/m227> (AB) ZDB-PUB-970210-22; 1 more
- pax2a (paired box 2a): (closure incomplete) pax2a<tu29a/tu29a> ZDB-PUB-970812-9
- pde6a (phosphodiesterase 6A, cGMP-specific, rod, alpha): (has fewer parts of type retinal cone cell) pde6a<sa14581/sa14581> (AB) ZDB-PUB-210608-20; (apoptotic process increased occurrence) pde6a<sa14581/sa14581> (AB) ZDB-PUB-210608-20
- pdhb (pyruvate dehydrogenase E1 subunit beta): (cholinergic neuron decreased amount) pdhb<tp89/tp89> ZDB-PUB-100910-48
- popdc1 (popeye domain cAMP effector 1): (absent) WT + MO1-popdc1 ZDB-PUB-140513-130; (malformed) WT + MO1-popdc1 ZDB-PUB-140513-130
- prim1 (DNA primase subunit 1): (apoptotic process increased occurrence) prim1<rw255/rw255> (RW) ZDB-PUB-080306-9
- ptpra (protein tyrosine phosphatase receptor type A): (hypoplastic) WT + MO2-ptpra ZDB-PUB-020219-14
- pycr1a (pyrroline-5-carboxylate reductase 1a): (disorganized) pycr1a<cy51/cy51> (AB) ZDB-PUB-190517-1
- rax (retina and anterior neural fold homeobox): (quality) rx3<s399/s399> ZDB-PUB-060503-2
- rerea (arginine-glutamic acid dipeptide (RE) repeats a): (fused with diencephalon ventral region) rerea<tb210/tb210> (AB/TL) ZDB-PUB-221229-4
- sema3fa (sema domain, immunoglobulin domain (Ig), short basic domain, secreted, (semaphorin) 3Fa): (deformed) sema3fa<ca304/ca304> ZDB-PUB-210218-10
- serpine3 (serpin peptidase inhibitor, clade E (nexin, plasminogen activator inhibitor type 1), member 3): (disorganized) serpine3<cbg17/cbg17> (AB) ZDB-PUB-220622-66; (disorganized) serpine3<cbg18/cbg18> (AB) ZDB-PUB-220622-66
- smarca4a (SWI/SNF related BAF chromatin remodeling complex subunit ATPase 4a): (absent) smarca4a<a50/a50> (AB) ZDB-PUB-140318-13
- stat3 (signal transducer and activator of transcription 3 (acute-phase response factor)): (Muller cell decreased amount) WT + MO3-stat3 ZDB-PUB-130118-6
- stil (STIL centriolar assembly protein): (disorganized) stil<hi1262Tg/hi1262Tg> ZDB-PUB-131121-7; (disorganized) stil<cz65/cz65> ZDB-PUB-131121-7
- stra6l (STRA6-like): (morphology) stra6l<muz97/muz97> ZDB-PUB-180504-9
- vps11 (VPS11 core subunit of CORVET and HOPS complexes): (chromatin condensed) vps11<wsu1/wsu1> (AB) ZDB-PUB-110221-23; (detached from retinal pigmented epithelium) vps11<wsu1/wsu1> (AB) ZDB-PUB-110221-23
- vps39 (VPS39 subunit of HOPS complex): (apoptotic) vps39<t20290/t20290> ZDB-PUB-071219-18
- yap1 (Yes1 associated transcriptional regulator): (malformed) yap1<mw48/mw48> ZDB-PUB-150726-2
- yug: (apoptotic) yug<tc1/tc1> ZDB-PUB-970210-19
- zic2a (zic family member 2 (odd-paired homolog, Drosophila), a): (decreased size) WT + MO3-zic2a ZDB-PUB-070122-30
